Disease: sleeping sickness
Species: Mus musculus
Database: Alliance of Genome Resources disease annotations
Description: A trypanosomiasis that results from infection by Trypanosoma brucei and gambiense, which is transmitted by the bite of an infected tsetse fly (Glossina spp). The symptoms include fever, headache, joint pain, itching, confusion, sensory disturbances, poor coordination and sleep disturbances.
Identifier: DOID:10112
Synonyms: African sleeping sickness; African trypanosomiasis; human African trypanosomiasis; Nagana
Parent terms: is a trypanosomiasis
Evidence codes: IEA electronic annotation

Associated genes (5):
- Fos (Fos proto-oncogene, AP-1 transcription factor subunit): marker via orthology, IEA based on Fos (Rno)
- Hcrt (hypocretin): marker via orthology, IEA based on Hcrt (Rno)
- Nos2 (nitric oxide synthase 2, inducible): marker via orthology, IEA based on Nos2 (Rno)
- Pigb (phosphatidylinositol glycan anchor biosynthesis, class B): implicated via orthology, IEA based on GPI10 (Sce)
- Pmch (pro-melanin-concentrating hormone): marker via orthology, IEA based on Pmch (Rno)
